Organism: Rattus norvegicus
Source: miEAA, SM2miR mature

microRNAs (3):
- rno-miR-672-5p
- rno-miR-297
- rno-miR-466b-5p

microRNA set: Perfluorooctane sulfonate
